Gene list: GOBP_TUBE_DEVELOPMENT
Species: Homo sapiens
Database: MSigDB 2026.2.Hs, GO biological process
Description: tube development
Exact source: GO:0035295

Members (865):
ITGA5, CCL24, PHACTR4, MIR19B1, SPRY2, EMP2, CFC1B, RRAS, COL2A1, MIR22, ROBO4, CHD8, PLXNB2, ROCK2, GRN, MIR34A, AQP1, PYY, KLHL3, EPAS1, RBP4, FUT1, HMGCS2, ARX, FOXC1,
GLMN, PIK3CG, CALB1, SMAD1, IL13, CLEC14A, TBX2, MIR939, MIR149, EFNA1, MIR138-1, TERT, GJA5, BBS7, TACSTD2, DLC1, ABL1, MIR18A, AGO2, MIR150, TCAP, EGFL7, BMP2, CCDC40, RSPO3,
CREB3L1, NOX5, HEY2, HIF1A, COL3A1, MIR10B, AGT, NAXE, MTHFD1L, SMOC2, AMOT, FOXE1, CYP1B1, LTA4H, STIM1, EPN2, TGFBR3, WT1, LOXL3, EGR3, ITGAV, TRIM71, RASA1, FOXB1, MARCKS,
MYH9, MTHFR, PKDCC, SETDB2, GLI3, F3, PTK6, CTNND1, PIK3C2A, CCNB1, EHD4, FOXH1, RCN3, MIR143, CEP290, ROBO2, SLC4A2, PIK3R3, NPPB, CYBB, SAT1, CRIPTO, NFATC3, MIRLET7A1, TLR9,
BMP4, HOXD11, HECA, DLL4, PCSK5, LIF, FGFR2, CSNK2B, IL17F, PKM, ERBB2, GATA5, SCT, LEP, PLCG1, FOXL1, NOG, BCL10, TGFBI, ASB2, PAK1, ACKR3, NRCAM, SEMA6A, EPCAM,
CEACAM1, LGR4, QKI, MIR296, TNFSF12, UCN2, MYLK, E2F8, MEIS3, RNF213, WNK4, CAV1, RAMP1, ABCA3, SPARC, MICALL1, TBX18, CD93, MAP2K5, MIR200B, PGK1, DACT1, PTGS2, ECSCR, NODAL,
OTC, MAGED1, WNT4, MIR34B, MCAM, EMILIN1, KCNQ1, CDC42, NRXN1, BCAM, SPRY1, DAG1, CCN3, ZIC3, VEGFB, TMEM107, SRPK2, VASP, STOX1, BMPR2, NUS1, NTRK1, ADAMTS9, LRG1, OSR1,
CD40, STIL, AGTR2, ANXA3, PHEX, TGFBR1, AMOTL1, TNMD, CLCN2, APOD, PRL, CARD10, MIR410, DSG2, ITGAX, ING2, ITGA2B, NDNF, HLA-G, EPN1, MIR23A, PIK3R6, IL12B, MIR494, ACTG1,
HDAC7, CFC1, TGFB2, HDAC5, BTG1, TGM2, MTHFD1, CD24, JUP, MIR132, ITGB2, KAT5, MIR495, HSPB1, PRKX, MIR424, APLNR, LOXL2, SLC1A1, NR4A1, KRIT1, HAS2, CCDC39, FER, CAT,
MIR125B1, TSPAN18, NF1, CHI3L1, CALCRL, MME, WFDC2, MIR205, SP1, EPHB2, BASP1, PIK3CB, MIR377, TLR3, ECE1, MIRLET7G, MIR16-1, ANGPT1, ANGPT2, MEOX2, ATF2, MIR200C, GHRL, CSF1R, MIR487B,
RARRES2, TMEM215, BLOC1S6, LHX1, MIR145, APOH, KDR, NDRG4, SFTPD, GDNF, VASH2, MMP2, CD160, HOXD13, EFNB2, SMAD7, CDX2, SHC1, GLUL, FOXN1, HES1, COL4A1, MIR210, CHRNA7, COL18A1,
SLIT2, FGFBP1, MIR30A, SYK, PACSIN2, WNK1, ANGPT4, ZNF354C, MIR146A, CRISPLD2, MIR505, BMPER, GPR161, MIR199A1, TSC2, S100A7, MIXL1, AGTR1, ASS1, HS3ST3A1, KLF4, SFRP2, PKNOX1, MKS1, MIR101-1,
SLC22A6, MIR137, EHF, CASR, CD34, SKI, HOXA1, MIR222, CD36, TBX4, DNAAF1, BRCA1, KDM2B, MIR27A, FASLG, IFT122, HAND1, HK2, RUNX1, SEMA4C, AGR2, MIR2355, FOLR1, C1GALT1, PRKCA,
MIR375, CIB1, MIR30C1, FOXD1, HTN1, ROBO1, ADTRP, PKD2, MIR483, RORA, SASH1, BMP5, MIR153-1, SPRED1, SFRP1, SLC22A1, MIRLET7B, MIR1224, PAXIP1, GPR15, PROX1, GPNMB, SSBP3, KIF26B, HOXB13,
PAK4, CEBPA, SERPINF1, HPSE, CTSZ, NOTCH3, MIR30B, FOXO4, CBFA2T2, C5, LCN2, VEGFC, INHBB, HDAC9, IRX1, THBS2, PLXNA2, RARB, PHF14, ASB4, TMEM201, NIPBL, ZNF304, PTPRB, CCL11,
WNT11, ATOH8, GREM1, SRSF6, PPARG, RYR2, EPHB4, ANG, PDCD10, FOXC2, MTDH, ID2, HMGB1, HEYL, ISM1, E2F7, THBS1, CDX1, NOS3, SLC12A6, RAPGEF3, KLK3, MIR212, NKX2-6, EFEMP2,
CCR3, SLC12A2, SOX9, ITGB8, TFAP2B, ADGRG1, NPHP3, PROK2, COL4A2, MYC, BMP7, ADAM8, MIR492, ATP2B4, RAMP2, MINAR1, ARG2, VEGFA, CHRD, HMGA2, SIRT1, MIR378A, NINJ1, S100A1, STAT1,
MICAL2, SIX2, CYP1A1, BAG6, STRA6, CCL2, MIR19A, IRX3, COL4A3, MIR1-1, HES5, SRF, NKX2-5, ADAMTS12, HNF1B, SP100, CCR2, APOLD1, PPP1R16B, AKT1, SPINK5, SIM1, IL1A, UMOD, ZNF358,
HOXA11, MMP14, LRP5, IRX2, ECM1, MYDGF, HYAL1, SEMA3E, ANGPTL3, SYNJ2BP, PRKD2, RBPJ, RELA, TRAF6, AGO1, ASCL1, IL1B, ABCC8, RBPMS2, BSG, PERP, ADGRG6, ITGB3, NUCLEOLIN, SARS1,
DCN, SOX4, MIR329-1, IL10, PAX2, ATP7A, SMAD2, DDAH1, TEK, COBL, MIA3, OTULIN, HOXB7, NOTCH1, PF4, MIR31, HEY1, ACVR1, ANXA2, GRHL2, CCBE1, PTK2B, SEMA5A, VEGFD, NPNT,
STARD13, BMPR1A, ROCK1, SRC, GTF2I, PTPN6, TBX1, MIR17, HOXA7, NOTCH2, MET, GLI2, EDNRB, AGGF1, SIX1, AKT3, MIRLET7F1, AAMP, MECP2, MED1, BBS5, CITED1, NRXN3, NRARP, ADM,
C3, ENPEP, CLDN5, SDC4, FGF1, FZD4, CRIPTO3, CMA1, PTK2, STAB2, PDPK1, PDGFA, MIR92A1, CITED2, MIR29C, ZG16B, GDF2, ERAP1, TMIGD2, HPGD, GADD45A, DAB2IP, MTSS1, ALOX5, PLXND1,
TMEM100, JAM3, PIK3CD, PDE3B, BBS4, PDPN, LRP2, FLT4, EDN2, TCF21, NPR2, NKX2-1, FOXJ2, SRPX2, MIR214, PRKD1, ROBO3, MIR29A, SOX8, TNFAIP3, MIR206, ATP5IF1, PDCL3, PKHD1, MIR15B,
SERPINE1, MIR26A1, FOXN4, LOX, PLXNA4, FLT1, ATP5F1B, RAPGEF2, HHEX, PKD1, VANGL2, MIR15A, MIR130A, HIPK2, ANGPTL4, TP73, PTGIS, ADAM12, IL6ST, MIR125A, CCN6, SPHK1, FBN1, PRICKLE1, S1PR1,
PDCD6, C5AR1, ITGB1, TNFRSF12A, INTU, ARL13B, EMILIN2, SFRP5, MIR10A, CCM2, IL6, YAP1, EPHA1, KIT, PRKCB, FUZ, PAX8, MEGF8, TGFBR2, RHOA, SLC31A1, MIR20B, PDGFRB, MIR503, TGFB3,
DACT2, MIR320A, ACAT1, SDCCAG8, SEMA4A, KLF2, RASIP1, PRCP, PLK2, CDH13, TGFB1, SMAD5, RGCC, ENG, ADGRB1, GHSR, MIR199B, MDK, MIR185, ITGA3, CEMIP2, MIR27B, WNT7A, GPC3, TMEM59L,
CRLF1, PROM1, EPGN, OR10J5, PTCH1, FBLN5, MIR217, MIR342, TWIST1, MIR30E, JMJD6, FOXF1, PODXL, MESP1, FOXJ1, EPHB3, RTN4, CDX4, RECK, NOTCH4, EFNA3, MINAR2, EGF, SOX11, SULF1,
SHH, KRT1, MEIS3P1, ADGRB3, IHH, IGFBP5, PGF, LRP1, SALL1, MIR451A, LMO4, CTSH, RALA, NFE2L2, SOX17, CPS1, JAK1, ITGB1BP1, CNMD, PML, FYN, CELSR1, MIR193A, TNN, RIN2,
AQP11, CXCR3, AQP2, CTNNB1, WDPCP, MIR1908, CER1, NKX3-1, SMAD6, RAP1A, ADM2, FOXP1, MIR181B1, MIR196A1, APELA, TBXA2R, HOXB3, PITX2, RNF207, THY1, TIE1, RNH1, LDLR, ADIPOR2, ESM1,
DNAAF19, PERCC1, SERPINF2, PDGFRA, PXDN, RHOJ, SREBF1, SMO, MIR361, FGF7, CUL7, JMJD8, MIR126, SLC39A12, ADAMTS1, POU3F3, ID1, TBX5, SIRT6, MMRN2, RLN2, NPR1, DSP, MEIS1, MIR1298,
EIF2AK3, TJP1, MIR29B1, HIF1AN, TBX3, NGFR, EGLN1, MIR497, JCAD, HSPG2, ETS1, NFIB, CXCL10, ADAM7, EMC10, YJEFN3, GAB1, NRP1, SPTBN4, AMOTL2, PANK2, AIMP1, MEF2C, MIR106B, ISL1,
SCG2, HOXA13, EDN1, DEAF1, TNNI3, SEMA3C, FGF2, E2F2, TNF, MIR21, HSPB6, MIR34C, HOXA5, EPHB1, C3AR1, MIR640, HGS, NOX1, GATA3, SCRIB, MIR24-1, CDH5, ACVRL1, HMOX1, FGF10,
THBS4, IGFBP7, LEPR, TSPAN12, DVL2, GATA6, EDNRA, CXCL13, ADGRA2, YWHAZ, GRHL3, CAMP, ALDH1A2, CXCL8, WNT5A, ATP6AP2, ZC3H12A, HIPK1, MIR20A, SMAD3, GATA2, EPHA2, NPPC, MKKS, RHOB,
XBP1, EGFL8, MIR221, ADGRB2, HOXA3, NPY, WNT7B, CASP8, GATA4, HS3ST3B1, GNAI2, STAB1, JAG1, MIR99B, DVL1, ANXA1, IL12A, SLC23A1, IL18, PTPRM, HRG, SOX18, NRP2, CLMP, RET,
PARVA, PLXDC1, ERRFI1, SIX4, VASH1, WARS1, DLL1, GLI1, PROX2, CLIC3, FGF18, GPLD1, MIR885, TBX20, CLDN18
